MTERF2 (mitochondrial transcription termination factor 2)
Homo sapiens, ChEA3 tissue library, retina

Content: genes co-expressed with the factor in samples of this tissue

Co-expressed genes (300):
RBM5, CLK1, SLC25A27, RBM4B, DMTF1, ZNF300, WDR19, C2CD5, SF3B1, TTC14, ZNF84, KMT5B, CXXC4, MAB21L1, LRRN3, MTERF4, PNISR, GTF2IP1, SOX2, WDR48, AIF1L, ZFP62, PCGF3, LRRTM2, PLPPR1,
ZSCAN26, TIA1, SORCS1, RBM6, NCAM1, NWD2, ZNF248, AGAP4, OGA, ANAPC4, TMTC2, PTPRO, MEX3A, ARGLU1, ZSCAN9, ZNF251, PTPRD, TMEM218, MYB, CYP4F25P, PHC1, NSG2, CREBZF, MAPK8, KIDINS220,
CCDC14, TSTD2, ZSWIM5, HNRNPDL, C9orf72, ZNF22, PURG, TRIM24, YTHDC1, DTX4, TRIM67, PPIEL, KIAA0408, RIMS3, SENP7, PCDHB15, HNRNPH1, ASCL1, METTL3, VASH2, TRMT13, CUX2, STON1, BACH2, ZNF3,
NSD3, ZNF662, LSM11, GPM6A, SUPT7L, DCTN4, NES, PTPRZ1, SRSF5, GTF2IRD2B, SOX4, ZNF117, SUPT20H, NR2E1, UHRF2, AP4B1, RSRC2, NREP, GRIP1, DNALI1, HECTD2, ADAM1A, ADGRL2, ZBED5, COMMD3,
SFPQ, FNBP1L, DPY19L2, RP4-635E18.9, PAX6, EPC2, EIF4A2, TRA2A, GTF2IP4, USPL1, LMBR1L, DENND11, CCNT2, FUBP1, NEUROG2, CGGBP1, CRIP3, ZKSCAN7, PPWD1, RNF144A, CSRNP2, NBPF12, SNRPGP10, ZNF140, NKTR,
MOB3B, HNRNPA1L2, BHLHE22, EFCAB7, POGZ, ANKRD10, MAGI1, RNPC3, MAP3K7, RIMKLB, CLK4, SEMA6A, NR2C1, CGN, UBXN7, CRACD, NAA16, DCAF8, TMTC4, KLHL7, LGR4, C2orf68, EPM2AIP1, RBM8A, ZBTB26,
ING4, VPS45, RBM17, CCDC34, MARCHF8, ARHGAP21, STMN1, TFDP2, MARCKS, KDM3A, U2SURP, CELF2, TOP2B, CADM3, AP002530.2, GRIA2, RP11-480N24.4, EPC1, TNKS, ANKZF1, HNRNPK, CYP2C8, ARK2C, ZNF512, CLK2,
LUC7L, ZNF704, STX18, PAN2, HEYL, MEIS1, CCDC88A, PTMA, SECISBP2, STOX2, PKIA, LYSMD1, FNBP4, AHSA2P, SPIN1, FABP7, SCN3A, LUC7L3, DCLK2, RAF1, STRIP1, DYNC1I2, TMEM178A, MVB12B, SRSF11,
ARHGEF26, ERV3-1, PDE7A, CCNG2, ZNF189, TRIM45, PRPF39, FBXW7, TRIM71, MSL2, MPPED2, CCT6A3P, CREB1, RPL22, CNOT6, ZNF767P, THSD7A, FYN, NR2C2, IP6K2, JAKMIP2, TARDBP, SLC25A36, FAM184B, RPS3A,
SREK1, ZNF202, SCN2A, RP11-798K23.5, MATR3, ANKRD49, CTD-2195M15.1, ATAT1, SLC35E2B, LZTFL1, NRCAM, DACH1, NSUN6, GTF2I, KCNMB4, HMGB1, ILDR2, ZFP37, SESTD1, ING3, GLI3, RSPO2, UBR5, ZNF311, MED23,
CSRNP3, PRP4K, KIT, RBPJ, USP47, POU3F2, CCNL2, EIF4G2, RP4-665N4.4, CNR1, TSC1, SRGAP3, TFAP2B, PLXNC1, RASA4, TRIM52, MRPL9P1, FAM184A, DHX9, BCHE, REV1, RIMBP2, PTF1A, RPL12P30, MLLT10,
ZIC2, ZC3H11A, PAN3, CNTRL, AGER, MEAF6, SULT1C4, H3-3A, KANSL3, KLF12, SLC4A8, FGFBP3, ZMAT1, NEUROD4, DLL1, RP11-488L18.6, CASD1, ZNF596, SMARCAD1, CASTOR3P, MTF2, FXYD6, NEK3, MARCKSL1, AGO4
